# regulation of glutamate secretion (GO:0014048)

Organism: Mus musculus
Source: miEAA, GO Annotations indirect mature

microRNAs (7):
- mmu-miR-21a-3p
- mmu-miR-7a-2-3p
- mmu-miR-7a-1-3p
- mmu-miR-743a-3p
- mmu-miR-425-5p
- mmu-miR-7b-5p
- mmu-miR-743b-3p
